Gene set: REACTOME_CS_DS_DEGRADATION
Species: Mus musculus
Database: MSigDB 2026.2.Mm, Reactome pathways
Description: CS/DS degradation
Exact source: R-MMU-2024101

Members (19):
Arsb, Bcan, Bgn, Cspg4, Cspg5, Dcn, Glb1, Glb1l, Glb1l2, Glb1l3, Gusb, Hexa, Hexb, Hyal1, Hyal3, Hyal4, Ids, Idua, Vcan
